# signal transduction

Organism: Mus musculus
Source: Gene Ontology annotations
Aspect: biological process
Further genes annotated only to more specific terms: 3581
Evidence codes: IBA biological aspect of ancestor; IDA direct assay; IEA electronic annotation; IGI genetic interaction; IMP mutant phenotype; IPI physical interaction; ISO sequence orthology; ISS sequence or structural similarity; NAS non-traceable author statement; TAS traceable author statement

The cellular process in which a signal is conveyed to trigger a change in the activity or state of a cell. Signal transduction begins with reception of a signal (e.g. a ligand binding to a receptor or receptor activation by a stimulus such as light), or for signal transduction in the absence of ligand, signal-withdrawal or the activity of a constitutively active receptor. Signal transduction ends with regulation of a downstream cellular process, e.g. regulation of transcription or regulation of a metabolic process. Signal transduction covers signaling from receptors located on the surface of the cell and signaling via molecules located within the cell. For signaling between cells, signal transduction is restricted to events at and within the receiving cell.

Genes annotated directly (116):
- Ackr2 (atypical chemokine receptor 2): acts upstream of or within, IDA PMID:9139699
- Akap12 (A kinase anchor protein 12): acts upstream of or within, TAS PMID:11165490 | involved in, IBA
- Amelx (amelogenin, X-linked): involved in, TAS PMID:16674683
- Ankrd11 (ankyrin repeat domain 11): acts upstream of or within, IMP PMID:38951500
- Anxa1 (annexin A1): acts upstream of or within, IMP PMID:12553880 | involved in, IBA
- Apoe (apolipoprotein E): acts upstream of or within, IGI with Ccdc3 PMID:36281455
- Arnt2 (aryl hydrocarbon receptor nuclear translocator 2): involved in, NAS PMID:12502753
- Cabin1 (calcineurin binding protein 1): acts upstream of or within, TAS PMID:9655484
- Calcoco1 (calcium binding and coiled coil domain 1): involved in, IDA PMID:14690606
- Camk1 (calcium/calmodulin-dependent protein kinase I): acts upstream of or within, IDA PMID:12130539 | involved in, IBA
- Camk4 (calcium/calmodulin-dependent protein kinase IV): acts upstream of or within, IDA PMID:12130539
- Card11 (caspase recruitment domain family, member 11): acts upstream of or within, IDA PMID:12356734 | involved in, IBA; IEA
- Ccdc3 (coiled-coil domain containing 3): acts upstream of or within, IGI with Apoe PMID:36281455 | involved in, IEA
- Ccl17 (C-C motif chemokine ligand 17): acts upstream of or within, TAS PMID:9835618
- Ccnd3 (cyclin D3): acts upstream of or within, IDA PMID:12130539
- Cd40lg (CD40 ligand): involved in, NAS PMID:7529792
- Cd48 (CD48 antigen): acts upstream of or within, IDA PMID:1383383 | involved in, IBA
- Cdk4 (cyclin dependent kinase 4): acts upstream of or within, IDA PMID:12130539 | involved in, IBA
- Cert1 (ceramide transporter 1): acts upstream of or within, IMP PMID:19139267
- Cilk1 (ciliogenesis associated kinase 1): acts upstream of or within, TAS PMID:10699974
- Egfr (epidermal growth factor receptor): acts upstream of or within, IDA PMID:11940581 | involved in, IEA; ISO
- Epor (erythropoietin receptor): acts upstream of or within, IDA PMID:17300687
- Fam3d (FAM3 metabolism regulating signaling molecule D): acts upstream of or within, IMP PMID:29853563 | involved in, IBA
- Fcer1a (Fc receptor, IgE, high affinity I, alpha polypeptide): acts upstream of or within, IDA PMID:12192036
- Fcer1g (Fc receptor, IgE, high affinity I, gamma polypeptide): acts upstream of or within, IDA PMID:12192036
- Fer (FER tyrosine kinase): acts upstream of or within, IDA PMID:12192036
- Fgf18 (fibroblast growth factor 18): acts upstream of or within, TAS PMID:11937493
- Gab1 (growth factor receptor bound protein 2-associated protein 1): acts upstream of or within, IDA PMID:11940581 | involved in, IBA; IEA
- Gas6 (growth arrest specific 6): involved in, ISO; IEA
- Gata3 (GATA binding protein 3): involved in, IMP PMID:16319112
- Gdf1 (growth differentiation factor 1): acts upstream of or within, IGI with Gdf3 PMID:17936261; IMP PMID:17936261
- Gdf3 (growth differentiation factor 3): acts upstream of or within, IMP PMID:17936261
- Gli1 (GLI-Kruppel family member GLI1): acts upstream of or within, TAS PMID:11717126
- Grb10 (growth factor receptor bound protein 10): acts upstream of or within, TAS PMID:9062339 | involved in, IEA
- Grb14 (growth factor receptor bound protein 14): acts upstream of or within, TAS PMID:10713090 | involved in, IEA
- Grb7 (growth factor receptor bound protein 7): acts upstream of or within, TAS PMID:9815134 | involved in, IEA
- Grem1 (gremlin 1, DAN family BMP antagonist): involved in, IDA PMID:20660291
- Grm6 (glutamate receptor, metabotropic 6): acts upstream of or within, IGI with Trpm1 PMID:19966281
- Hhex (hematopoietically expressed homeobox): acts upstream of or within, IMP PMID:21445260
- Hhip (Hedgehog-interacting protein): acts upstream of or within, IDA PMID:10050855
- Hivep2 (human immunodeficiency virus type I enhancer binding protein 2): acts upstream of or within, TAS PMID:11668343
- Icosl (icos ligand): involved in, NAS PMID:11343122
- Igbp1b (immunoglobulin (CD79A) binding protein 1b): acts upstream of or within, TAS PMID:10491115
- Il6st (interleukin 6 signal transducer): acts upstream of or within, IDA PMID:12147685
- Jak2 (Janus kinase 2): involved in, IMP PMID:9590173; IMP PMID:9590174
- Kiss1r (KISS1 receptor): acts upstream of or within, IDA PMID:11414709
- Krtap21-1 (keratin associated protein 21-1): acts upstream of or within, IMP PMID:17151017
- Lcn10 (lipocalin 10): acts upstream of or within, IMP PMID:37392461
- Lepr (leptin receptor): acts upstream of or within, TAS PMID:9102398
- Lmbr1l (limb region 1 like): involved in, IBA; IEA; ISO
- Lrba (LPS-responsive beige-like anchor): acts upstream of or within, TAS PMID:11254716
- Ltb4r1 (leukotriene B4 receptor 1): acts upstream of or within, IDA PMID:15866883
- Ltb4r2 (leukotriene B4 receptor 2): acts upstream of or within, IDA PMID:15866883
- Magi2 (membrane associated guanylate kinase, WW and PDZ domain containing 2): acts upstream of or within, IPI with Acvr2a PMID:10681527 | involved in, IBA
- Mapk3 (mitogen-activated protein kinase 3): acts upstream of or within, TAS PMID:11684667
- Mapk8ip1 (mitogen-activated protein kinase 8 interacting protein 1): acts upstream of or within, IDA PMID:9235893
- Mavs (mitochondrial antiviral signaling protein): involved in, IMP (occurs in fibroblast) PMID:20451243; ISO
- Ms4a2 (membrane-spanning 4-domains, subfamily A, member 2): acts upstream of or within, IDA PMID:12192036
- Ndnf (neuron-derived neurotrophic factor): involved in, ISS; IEA; ISO
- Nfam1 (Nfat activating molecule with ITAM motif 1): involved in, ISO; ISS PMID:12615919
- Nod2 (nucleotide-binding oligomerization domain containing 2): involved in, TAS PMID:15967716
- Nr3c2 (nuclear receptor subfamily 3, group C, member 2): involved in, IMP PMID:24206662; IEA
- Nrxn1 (neurexin I): involved in, IDA PMID:12796785; IBA; ISO
- Nrxn2 (neurexin II): involved in, IDA PMID:21424692; IBA
- Pacsin1 (protein kinase C and casein kinase substrate in neurons 1): acts upstream of or within, TAS PMID:9746365
- Pacsin2 (protein kinase C and casein kinase substrate in neurons 2): acts upstream of or within, TAS PMID:10431838
- Pde1b (phosphodiesterase 1B, Ca2+-calmodulin dependent): acts upstream of or within, IMP PMID:12077213 | involved in, IEA
- Pdgfrb (platelet derived growth factor receptor, beta polypeptide): acts upstream of or within, IDA PMID:11940581 | involved in, IEA; ISO
- Pdpk1 (3-phosphoinositide dependent protein kinase 1): acts upstream of or within, TAS PMID:10075713
- Pdpn (podoplanin): acts upstream of or within, IMP (occurs in lung) PMID:16869965 | involved in, IBA
- Pex11a (peroxisomal biogenesis factor 11 alpha): involved in, ISS; IEA; ISO
- Pex11b (peroxisomal biogenesis factor 11 beta): involved in, ISS
- Pilra (paired immunoglobin-like type 2 receptor alpha): acts upstream of or within, ISO PMID:10903717 | involved in, IBA
- Pitpnc1 (phosphatidylinositol transfer protein, cytoplasmic 1): involved in, ISS; ISO
- Plcb1 (phospholipase C, beta 1): involved in, TAS PMID:19159640; IEA
- Plcd4 (phospholipase C, delta 4): acts upstream of or within, TAS PMID:11340203 | involved in, IEA
- Plpp1 (phospholipid phosphatase 1): acts upstream of or within, TAS PMID:10425403; TAS PMID:8702556; TAS PMID:9733709 | involved in, IMP PMID:10359651; IMP PMID:15461590; IBA; IEA; 1 more
- Ppp1r14c (protein phosphatase 1, regulatory inhibitor subunit 14C): acts upstream of or within, TAS PMID:11812771
- Ptch1 (patched 1): involved in, IDA PMID:10500113
- Rab23 (RAB23, member RAS oncogene family): acts upstream of or within, IMP PMID:11449277
- Rgmb (repulsive guidance molecule family member B): involved in, IDA PMID:15671031
- Rgs1 (regulator of G-protein signaling 1): involved in, ISS; IEA; ISO
- Ros1 (Ros1 proto-oncogene, receptor tyrosine kinase): acts upstream of or within, IDA PMID:7854358
- Rrbp1 (ribosome binding protein 1): involved in, ISS
- Sgk1 (serum/glucocorticoid regulated kinase 1): involved in, ISS PMID:19690383
- Sh2d3c (SH2 domain containing 3C): acts upstream of or within, TAS PMID:10542222
- Shh (sonic hedgehog signaling molecule): acts upstream of or within, TAS PMID:11684660
- Slc39a12 (solute carrier family 39 (zinc transporter), member 12): acts upstream of or within, IDA PMID:23716681
- Smpd3 (sphingomyelin phosphodiesterase 3, neutral): acts upstream of or within, TAS PMID:10823942; IMP PMID:17561096
- Sox8 (SRY (sex determining region Y)-box 8): involved in, IMP PMID:21212101
- Sox9 (SRY (sex determining region Y)-box 9): involved in, IMP PMID:21212101
- Stat6 (signal transducer and activator of transcription 6): acts upstream of or within, IMP PMID:17658279 | involved in, IEA
- Stoml3 (stomatin (Epb7.2)-like 3): acts upstream of or within, IDA PMID:12122055
- Tamalin (trafficking regulator and scaffold protein tamalin): acts upstream of or within, IPI with Cyth3 PMID:10828067 | involved in, IBA
- Tom1l1 (target of myb1-like 1 (chicken)): involved in, IBA; IEA; ISO
- Traf2 (TNF receptor-associated factor 2): acts upstream of or within, IDA PMID:12958312 | involved in, IEA
- Traf5 (TNF receptor-associated factor 5): acts upstream of or within, IMP PMID:10449775 | involved in, IEA
- Traf6 (TNF receptor-associated factor 6): acts upstream of or within, IDA PMID:12958312 | involved in, IEA
- Traip (TRAF-interacting protein): acts upstream of or within, IDA PMID:9104814; IPI with Traf1 PMID:9104814 | involved in, IEA
- Trpm1 (transient receptor potential cation channel, subfamily M, member 1): acts upstream of or within, IGI with Grm6 PMID:19966281
- Wnk4 (WNK lysine deficient protein kinase 4): involved in, IMP PMID:21486947
- Wnt1 (WNT family member 1): acts upstream of or within, TAS PMID:9889131
- Wnt10a (WNT family member 10A): acts upstream of or within, TAS PMID:9889131
- Wnt10b (WNT family member 10B): acts upstream of or within, TAS PMID:9889131
- Wnt11 (WNT family member 11): acts upstream of or within, TAS PMID:9889131 | involved in, ISS; IEA; ISO
- Wnt2b (wingless-type MMTV integration siteWNT): acts upstream of or within, TAS PMID:9889131
- Wnt3 (WNT family member 3): acts upstream of or within, TAS PMID:9889131
- Wnt3a (WNT family member 3A): acts upstream of or within, TAS PMID:9889131
- Wnt4 (WNT family member 4): acts upstream of or within, TAS PMID:9889131
- Wnt5a (WNT family member 5A): acts upstream of or within, TAS PMID:9889131
- Wnt5b (WNT family member 5B): acts upstream of or within, TAS PMID:9889131
- Wnt6 (WNT family member 6): acts upstream of or within, TAS PMID:9889131
- Wnt7a (WNT family member 7A): acts upstream of or within, TAS PMID:9889131
- Wnt8b (WNT family member 8B): acts upstream of or within, TAS PMID:9889131
- Wnt9b (WNT family member 9B): acts upstream of or within, TAS PMID:9889131
- Ywhaq (tyrosine 3-monooxygenase/tryptophan 5-monooxygenase activation protein theta): acts upstream of or within, TAS PMID:9211421 | involved in, IBA

Genes annotated directly: involved in, IEA (1653):
1700006A11Rik, Abr, Afdn, Aimp1, Akap9, Ambn, Angptl8, Ank1, Ank2, Ank3, Ankdd1a, Ankdd1b, Apbb1ip, Apln, Apoa2, Apob, Araf, Arap1, Arap2, Arap3, Arhgap1, Arhgap10, Arhgap11a, Arhgap12, Arhgap15,
Arhgap17, Arhgap18, Arhgap19, Arhgap20, Arhgap21, Arhgap22, Arhgap23, Arhgap24, Arhgap25, Arhgap26, Arhgap27, Arhgap28, Arhgap29, Arhgap30, Arhgap31, Arhgap32, Arhgap33, Arhgap35, Arhgap36, Arhgap39, Arhgap4, Arhgap40, Arhgap42, Arhgap44, Arhgap45,
Arhgap5, Arhgap6, Arhgap8, Arhgap9, Arr3, Arrb1, Arrb2, Bank1, Bcr, Bglap, Bglap2, Bmp6, Braf, C1qa, C1qb, C1qc, C1qtnf12, C1qtnf2, C1qtnf5, C1qtnf7, C1qtnf9, Cartpt, Ccdc88a, Ccdc88c, Ccl27a,
Cd34, Cd72, Cd79b, Cd80, Cd86, Cdkn1b, Cdnf, Celsr1, Chn1, Chn2, Chrna7, Clec11a, Cradd, Csf1r, Ctsg, Cul3, Cul5, Dapk1, Depdc1b, Dgka, Dgkb, Dgkd, Dgke, Dgkg, Dgkh,
Dgki, Dgkk, Dgkq, Dgkz, Diras1, Diras2, Dlc1, Dthd1, Dusp22, Ece1, Ecm1, Edaradd, Emilin1, Epha10, Eras, Esp1, Esp15, Esp16, Esp18, Esp22, Esp23, Esp24, Esp3, Esp31, Esp34,
Esp36, Esp38, Esp4, Esp6, Esp8, Fadd, Fam13b, Farp2, Fas, Fbn2, Fbrs, Fgf11, Fgf14, Fgf5, Fgl1, Fkbp8, Flt1, Flt3l, Fnbp1, Fnbp1l, Frmpd1, Frmpd3, Galp, Gdnf, Gkn1,
Gm1527, Gm21903, Gm266, Gm49835, Gm50457, Gm5127, Gm52955, Gm7592, Gm7609, Gmip, Gna11, Gna12, Gna13, Gna14, Gna15, Gnai1, Gnai2, Gnai3, Gnal, Gnao1, Gnaq, Gnas, Gnat1, Gnat2, Gnat3,
Gnaz, Gnb1, Gnb2, Gnb3, Gnb4, Gnb5, Gnrh1, Gpr141b, Gpr146, Gpr157, Gpr165, Grk1, Grk2, Grk3, Grk4, Grk5, Grk6, H2-D1, H2-K1, H2-L, H2-M10.1, H2-M10.2, H2-M10.4, H2-M2, H2-M3,
H2-Q1, H2-Q10, H2-Q2, H2-Q4, H2-Q6, H2-Q7, H2-Q8, H2-T23, H60b, H60c, Hamp2, Hdgf, Hgf, Hmgb1, Hras, Hsh2d, Hspa8, Hspe1-rs1, Icam2, Icam4, Icam5, Ifih1, Ifnb1, Igfbp7, Igfbpl1,
Il17b, Il17c, Il17d, Il18r1, Il18rap, Il1r1, Il1rap, Il1rapl1, Il1rapl2, Il1rl1, Il1rl2, Il1rn, Il20, Il22, Il22b, Il24, Il25, Il36rn, Inpp5b, Insl5, Insl6, Irak1, Irak2, Irak3, Irak4,
Irf7, Itk, Izumo1, Kazald1, Klrk1, Kng1, Kng2, Kras, Lamb1, Lamc1, Lat, Lep, Lgals1, Lgals9, Lgi1, Lrp2, Lsp1, Map3k7, Map3k8, Mapk6, Metrn, Metrnl, Mill1, Mill2, Mmrn1,
Mmrn2, Mras, Mrgpra1, Mrgpra2a, Mrgpra2b, Mrgpra3, Mrgpra4, Mrgpra5, Mrgpra6, Mrgpra7, Mrgpra8, Mrgpra9, Mrgprb1, Mrgprb2, Mrgprb3, Mrgprb4, Mrgprb5, Mrgprb8, Mrgprx1, Mrgprx2, Mup1, Mup20, Musk, Myd88, Myo9a,
Myo9b, Nampt, Nbl1, Nectin2, Nectin4, Nenf, Nfkb1, Nfkb2, Ngfr, Nlk, Nlrp6, Nostrin, Npffr1, Nradd, Nras, Nsmaf, Nxnl1, Ocrl, Omp, Ophn1, Or10a2, Or10a3, Or10a3b, Or10a3m, Or10a3n,
Or10a4, Or10a48, Or10a49, Or10a5, Or10aa1, Or10aa3, Or10ab4, Or10ab5, Or10ac1, Or10ad1, Or10ad1b, Or10ag2, Or10ag52, Or10ag53, Or10ag54, Or10ag56, Or10ag57, Or10ag58, Or10ag59, Or10ag60, Or10ak11, Or10ak12, Or10ak13, Or10ak14, Or10ak16,
Or10ak7, Or10ak8, Or10ak9, Or10al2, Or10al3, Or10al4, Or10al5, Or10al6, Or10al7, Or10am5, Or10b1, Or10c1, Or10d1, Or10d1c, Or10d4, Or10d4b, Or10d4c, Or10d5, Or10d5j, Or10g1, Or10g1b, Or10g3, Or10g3b, Or10g6, Or10g7,
Or10g9, Or10g9b, Or10h1, Or10h1b, Or10h5, Or10j2, Or10j27, Or10j3, Or10j3b, Or10j7, Or10k2, Or10p1, Or10p21, Or10q1, Or10q12, Or10q1b, Or10q3, Or10s1, Or10u3, Or10u4, Or10v1, Or10v5, Or10v9, Or10w1, Or10w3,
Or10x1, Or10x4, Or10z1, Or11a4, Or11g1, Or11g2, Or11g24, Or11g25, Or11g26, Or11g27, Or11g7, Or11h23, Or11h4, Or11h4b, Or11h6, Or11h7, Or11i1, Or11j4, Or11l3, Or11m3, Or11n2, Or11q2, Or12d12, Or12d13, Or12d15,
Or12d17, Or12d2, Or12e1, Or12e10, Or12e13, Or12e14, Or12e7, Or12e8, Or12e9, Or12j2, Or12j3, Or12j4, Or12j5, Or12k5, Or12k8, Or13a1, Or13a17, Or13a18, Or13a19, Or13a20, Or13a21, Or13a22, Or13a24, Or13a25, Or13a26,
Or13a27, Or13a28, Or13ae2, Or13c25, Or13c3, Or13c7, Or13c7b, Or13c7c, Or13c7d, Or13d1, Or13e8, Or13f5, Or13g1, Or13j1, Or13l2, Or13n4, Or13p10, Or13p3, Or13p4, Or13p5, Or13p8, Or14a256, Or14a257, Or14a258, Or14a259,
Or14a260, Or14c39, Or14c40, Or14c41, Or14c43, Or14c44, Or14c45, Or14c46, Or14j1, Or14j10, Or14j2, Or14j3, Or14j4, Or14j5, Or14j6, Or14j7, Or14j8, Or14j9, Or14p1, Or1d2, Or1e1c, Or1r1, Or1s2, Or2a12, Or2a14,
Or2a20, Or2a25, Or2a5, Or2a51, Or2a52, Or2a54, Or2a56, Or2a57, Or2aa1, Or2ab1, Or2ad1, Or2ag1, Or2ag12, Or2ag13, Or2ag15, Or2ag16, Or2ag17, Or2ag18, Or2ag19, Or2ag1b, Or2ag2, Or2ag20, Or2ag2b, Or2ah1, Or2aj4,
Or2aj5, Or2aj6, Or2ak4, Or2ak5, Or2ak6, Or2ak7, Or2av9, Or2b11, Or2b2, Or2b28, Or2b2b, Or2b4, Or2b7, Or2bd2, Or2d2, Or2d2b, Or2d3, Or2d36, Or2d3b, Or2d3c, Or2d4, Or2f1, Or2f1b, Or2f2, Or2g1,
Or2g25, Or2g7, Or2h1, Or2h15, Or2h1b, Or2h2, Or2h2c, Or2i1, Or2j3, Or2j6, Or2k2, Or2l13, Or2l13b, Or2l5, Or2m12, Or2m13, Or2n1, Or2n1b, Or2n1c, Or2n1d, Or2n1e, Or2o1, Or2p2, Or2q1, Or2r11,
Or2r2, Or2r3, Or2t1, Or2t26, Or2t29, Or2t35, Or2t43, Or2t44, Or2t45, Or2t46, Or2t47, Or2t48, Or2t49, Or2t6, Or2v2, Or2w1, Or2w1b, Or2w2, Or2w3, Or2w3b, Or2w4, Or2w6, Or2y1, Or2y10, Or2y11,
Or2y12, Or2y13, Or2y14, Or2y15, Or2y16, Or2y17, Or2y1c, Or2y1d, Or2y1e, Or2y1f, Or2y1g, Or2y3, Or2y6, Or2y8, Or2z2, Or2z8, Or2z9, Or4a15, Or4a2, Or4a27, Or4a39, Or4a47, Or4a66, Or4a67, Or4a68,
Or4a69, Or4a70, Or4a71, Or4a72, Or4a73, Or4a74, Or4a75, Or4a76, Or4a77, Or4a78, Or4a79, Or4a80, Or4a81, Or4b1, Or4b12, Or4b1b, Or4b1d, Or4c1, Or4c10, Or4c100, Or4c101, Or4c102, Or4c103, Or4c104, Or4c105,
Or4c106, Or4c107, Or4c108, Or4c109, Or4c10b, Or4c11, Or4c110, Or4c111, Or4c112, Or4c113, Or4c114, Or4c115, Or4c116, Or4c117, Or4c118, Or4c119, Or4c11b, Or4c11c, Or4c120, Or4c121, Or4c122, Or4c123, Or4c124, Or4c125, Or4c126,
Or4c127, Or4c12b, Or4c15, Or4c15b, Or4c29, Or4c3, Or4c31, Or4c35, Or4c52, Or4c58, Or4c99, Or4d1, Or4d10, Or4d10b, Or4d10c, Or4d11, Or4d2, Or4d2b, Or4d5, Or4d6, Or4e1, Or4e5, Or4f14, Or4f14b, Or4f14c,
Or4f14d, Or4f15, Or4f47, Or4f4b, Or4f52, Or4f53, Or4f54, Or4f56, Or4f57, Or4f58, Or4f59, Or4f6, Or4f60, Or4f61, Or4f62, Or4f7, Or4g16, Or4g17, Or4g7, Or4k1, Or4k15, Or4k15b, Or4k15c, Or4k2, Or4k35,
Or4k36, Or4k37, Or4k38, Or4k40, Or4k41, Or4k42, Or4k44, Or4k45, Or4k47, Or4k48, Or4k49, Or4k5, Or4k51, Or4k52, Or4k6, Or4k77, Or4l1, Or4l15, Or4n4, Or4n4b, Or4n5, Or4p18, Or4p19, Or4p20, Or4p21,
Or4p22, Or4p23, Or4p4, Or4p7, Or4p8, Or4q3, Or4s2, Or4s2b, Or4x11, Or4x13, Or4x6, Or4z4, Or51a10, Or51a24, Or51a25, Or51a39, Or51a43, Or51a5, Or51a6, Or51a7, Or51a8, Or51aa2, Or51aa5, Or51ab3, Or51ac3,
Or51af1, Or51ag1, Or51ah3, Or51ai2, Or51b17, Or51b4, Or51b6, Or51b6b, Or51d1, Or51e1, Or51f1, Or51f1d, Or51f1e, Or51f2, Or51f23, Or51f23b, Or51f5, Or51g1, Or51g2, Or51h1, Or51h5, Or51i1, Or51i2, Or51k1, Or51k2,
Or51l14, Or51l4, Or51m1, Or51p1, Or51q1, Or51q1c, Or51r1, Or51s1, Or51t4, Or51v14, Or51v8, Or52a20, Or52a24, Or52a33, Or52a5, Or52a5b, Or52ab2, Or52ab4, Or52ab7, Or52ac1, Or52ad1, Or52ae7, Or52ae9, Or52b1, Or52b2,
Or52b3, Or52b4, Or52b4i, Or52d1, Or52d13, Or52d3, Or52e15, Or52e18, Or52e19, Or52e19b, Or52e2, Or52e3, Or52e4, Or52e5, Or52e7, Or52e8, Or52e8b, Or52h1, Or52h2, Or52h7, Or52h9, Or52i2, Or52j3, Or52k2, Or52l1,
Or52m1, Or52m2, Or52n2, Or52n20, Or52n2b, Or52n2c, Or52n3, Or52n4, Or52n4b, Or52n5, Or52p1, Or52p2, Or52r1, Or52r1b, Or52r1c, Or52s1, Or52s19, Or52s1b, Or52s6, Or52u1, Or52w1, Or52x1, Or52z1, Or52z12, Or52z13,
Or52z14, Or52z15, Or55b10, Or55b3, Or55b4, Or56a3, Or56a3b, Or56a4, Or56a41, Or56a5, Or56b1, Or56b1b, Or56b2, Or56b35, Or5a1, Or5a21, Or5a3, Or5ac15, Or5ac16, Or5ac17, Or5ac19, Or5ac20, Or5ac21, Or5ac22, Or5ac23,
Or5ac24, Or5ac25, Or5ae1, Or5ae2, Or5af1, Or5af2, Or5ak20, Or5ak22, Or5ak23, Or5ak24, Or5ak25, Or5ak4, Or5al1, Or5al5, Or5al6, Or5al7, Or5an10, Or5an11, Or5an1b, Or5an1c, Or5an9, Or5aq1, Or5aq1b, Or5aq6, Or5aq7,
Or5as1, Or5au1, Or5b101, Or5b102, Or5b104, Or5b105, Or5b106, Or5b107, Or5b108, Or5b109, Or5b111, Or5b112, Or5b113, Or5b116, Or5b117, Or5b118, Or5b119, Or5b12, Or5b120, Or5b121, Or5b122, Or5b123, Or5b124, Or5b12b, Or5b24,
Or5b3, Or5b94, Or5b95, Or5b96, Or5b97, Or5b98, Or5b99, Or5bb10, Or5bb12, Or5be3, Or5bh3, Or5bw2, Or5c1, Or5d14, Or5d16, Or5d18, Or5d3, Or5d35, Or5d36, Or5d37, Or5d38, Or5d39, Or5d40, Or5d41, Or5d43,
Or5d44, Or5d45, Or5d46, Or5d47, Or5e1, Or5g23, Or5g27, Or5h22, Or5h23, Or5h25, Or5h26, Or5i1, Or5j1, Or5k1, Or5k14, Or5k15, Or5k1b, Or5k3, Or5k8, Or5l13, Or5l14, Or5m10, Or5m10b, Or5m11, Or5m11b,
Or5m12, Or5m13, Or5m13b, Or5m3, Or5m3b, Or5m8, Or5m9, Or5m9b, Or5o1, Or5p5, Or5p61, Or5p63, Or5p78, Or5t15, Or5t16, Or5t5, Or5v1, Or5v1b, Or5w1, Or5w10, Or5w11, Or5w12, Or5w13, Or5w14, Or5w15,
Or5w16, Or5w17, Or5w18, Or5w19, Or5w1b, Or5w20, Or5w22, Or5w8, Or6aa1, Or6ae1, Or6b1, Or6b13, Or6b2, Or6b2b, Or6b3, Or6b6, Or6c1, Or6c1b, Or6c2, Or6c201, Or6c202, Or6c203, Or6c204, Or6c205, Or6c206,
Or6c207, Or6c208, Or6c209, Or6c210, Or6c211, Or6c212, Or6c213, Or6c214, Or6c215, Or6c216, Or6c217, Or6c219, Or6c2b, Or6c3, Or6c33, Or6c35, Or6c38, Or6c3b, Or6c5, Or6c5b, Or6c5c, Or6c6, Or6c65, Or6c66, Or6c66b,
Or6c68, Or6c69, Or6c69b, Or6c69c, Or6c6c, Or6c7, Or6c70, Or6c74, Or6c75, Or6c76, Or6c76b, Or6c8, Or6c88, Or6c8b, Or6d12, Or6d13, Or6d14, Or6d15, Or6f1, Or6f2, Or6k14, Or6k2, Or6k4, Or6k6, Or6n1,
Or6n2, Or6p1, Or6s1, Or6x1, Or6y1, Or6z1, Or6z3, Or6z5, Or6z6, Or7r1, Or8a1b, Or8b1, Or8b101, Or8b12, Or8b12b, Or8b12c, Or8b1b, Or8b1c, Or8b35, Or8b36, Or8b37, Or8b38, Or8b39, Or8b3b, Or8b4,
Or8b40, Or8b41, Or8b42, Or8b43, Or8b44, Or8b46, Or8b47, Or8b48, Or8b49, Or8b50, Or8b51, Or8b52, Or8b53, Or8b54, Or8b55, Or8b56, Or8b57, Or8b9, Or8c10, Or8c11, Or8c13, Or8c15, Or8c16, Or8c17, Or8c18,
Or8c20, Or8c9, Or8d1, Or8d1b, Or8d2, Or8d23, Or8d2b, Or8d4, Or8d6, Or8g19, Or8g2, Or8g20, Or8g21, Or8g23, Or8g24, Or8g26, Or8g27, Or8g28, Or8g2b, Or8g30, Or8g32, Or8g33, Or8g34, Or8g35, Or8g36,
Or8g37, Or8g4, Or8g51, Or8g52, Or8g53, Or8g54, Or8g55, Or8h10, Or8h6, Or8h7, Or8h8, Or8h9, Or8i2, Or8j3, Or8j3b, Or8j3c, Or8k1, Or8k16, Or8k17, Or8k18, Or8k20, Or8k21, Or8k22, Or8k23, Or8k24,
Or8k25, Or8k27, Or8k28, Or8k3, Or8k30, Or8k32, Or8k33, Or8k35, Or8k37, Or8k38, Or8k39, Or8k3b, Or8k40, Or8k41, Or8k53, Or8s10, Or8s5, Or8u10, Or8u8, Or8w1, Or9a2, Or9a4, Or9a7, Or9e1, Or9g20,
Or9g3, Or9g4, Or9g4b, Or9g8, Or9i1, Or9i14, Or9i16, Or9i1b, Or9i2, Or9k2, Or9k2b, Or9k7, Or9m1, Or9m1b, Or9m2, Or9q1, Or9q2, Or9r3, Or9r7, Or9s14, Or9s15, Or9s18, Or9s23, Or9s27, Osgin1,
P2ry10b, Pcnt, Pdcd1lg2, Pde10a, Pde11a, Pde1a, Pde1c, Pde2a, Pde3a, Pde3b, Pde4a, Pde4b, Pde4c, Pde4d, Pde5a, Pde6a, Pde6b, Pde6c, Pde7a, Pde7b, Pde8a, Pde8b, Pde9a, Pecam1, Pglyrp1,
Pgr15l, Pidd1, Pik3ap1, Pik3r1, Pik3r2, Pkn1, Pkn2, Pkn3, Plcb2, Plcb3, Plcb4, Plcd1, Plcd3, Plce1, Plcg1, Plcg2, Plch1, Plch2, Plcl1, Plcl2, Plcz1, Pmch, Ppara, Ppard, Ppp1r12a,
Ppp1r12b, Ppp1r12c, Ppp1r1a, Ppp1r1b, Ppp1r1c, Ppp2r5a, Ppp2r5b, Ppp2r5c, Ppp2r5d, Ppp2r5e, Prex2, Prl3a1, Prl3d3, Prl8a1, Prl8a2, Pvr, Qrfprl, Rabep1, Rabep2, Racgap1, Radil, Raet1a, Raet1b, Raet1c, Raet1d,
Raet1e, Raf1, Rala, Ralb, Ralbp1, Ralgds, Rangap1, Rap1a, Rap1b, Rap2a, Rap2b, Rap2c, Rapgef2, Rapgef6, Raph1, Rasip1, Rassf1, Rassf10, Rassf7, Rassf8, Rassf9, Reg2, Reg3b, Reg3d, Retn,
Retnla, Retnlb, Retnlg, Rgl1, Rgl2, Rgl3, Rgs12, Rgs14, Rheb, Rhebl1, Rhpn1, Rhpn2, Rin1, Rin2, Rin3, Ripk1, Rit1, Rit2, Rln3, Rock1, Rock2, Rps6kb1, Rras, Rras2, Rsu1,
Rtkn2, Rxfp1, Rxfp2, Sag, Sarm1, Sav1, Scgb1a1, Selplg, Sh2b1, Sh2b2, Sh2b3, Sh3bp1, Sh3bp2, Shb, Shf, Sigirr, Sit1, Slit2, Snx17, Snx27, Sparcl1, Spp1, Spx, Srgap1, Srgap2,
Srgap3, Stard13, Stard8, Stat1, Stat2, Stat3, Stat4, Stat5a, Stat5b, Stc1, Stk3, Stk4, Stub1, Sufu, Syde1, Syde2, Tafa1, Tafa2, Tafa3, Tafa4, Tagap, Tas2r108, Tas2r115, Tas2r131, Tcam1,
Tenm1, Tenm2, Tenm3, Tenm4, Thoc1, Tiam1, Tiam2, Ticam1, Ticam2, Tifa, Tifab, Timp1, Tirap, Tlr1, Tlr11, Tlr12, Tlr13, Tlr2, Tlr3, Tlr4, Tlr5, Tlr6, Tlr7, Tlr8, Tlr9,
Tmdd1, Tnfrsf10b, Tnfrsf11b, Tnfrsf14, Tnfrsf1a, Tnfrsf21, Tnfrsf25, Tnfrsf8, Tnfsf12, Tnfsf13, Tnfsf18, Tnfsf4, Tnk2, Tradd, Traf1, Traf3, Traf4, Trhr2, Trip10, Tyro3, Ulbp1, Ulk1, Ulk2, Unc5a, Unc5b,
Unc5c, Unc5cl, Unc5d, Vav2, Vegfa, Vgf, Vmn1r1, Vmn1r10, Vmn1r101, Vmn1r103, Vmn1r104, Vmn1r11, Vmn1r112, Vmn1r113, Vmn1r114, Vmn1r115, Vmn1r116, Vmn1r117, Vmn1r118, Vmn1r119, Vmn1r12, Vmn1r120, Vmn1r121, Vmn1r122, Vmn1r123,
Vmn1r124, Vmn1r125, Vmn1r126, Vmn1r127, Vmn1r128, Vmn1r129, Vmn1r13, Vmn1r14, Vmn1r142, Vmn1r149, Vmn1r15, Vmn1r151, Vmn1r152, Vmn1r157, Vmn1r158, Vmn1r159, Vmn1r16, Vmn1r160, Vmn1r167, Vmn1r168, Vmn1r169, Vmn1r17, Vmn1r170, Vmn1r171, Vmn1r172,
Vmn1r173, Vmn1r174, Vmn1r175, Vmn1r176, Vmn1r177, Vmn1r178, Vmn1r179, Vmn1r18, Vmn1r180, Vmn1r181, Vmn1r183, Vmn1r184, Vmn1r185, Vmn1r188, Vmn1r189, Vmn1r19, Vmn1r191, Vmn1r192, Vmn1r193, Vmn1r194, Vmn1r195, Vmn1r196, Vmn1r197, Vmn1r198, Vmn1r199,
Vmn1r2, Vmn1r20, Vmn1r200, Vmn1r201, Vmn1r202, Vmn1r203, Vmn1r204, Vmn1r205, Vmn1r206, Vmn1r207, Vmn1r208, Vmn1r209, Vmn1r21, Vmn1r210, Vmn1r211, Vmn1r213, Vmn1r214, Vmn1r215, Vmn1r217, Vmn1r218, Vmn1r22, Vmn1r220, Vmn1r221, Vmn1r222, Vmn1r223,
Vmn1r224, Vmn1r225, Vmn1r226, Vmn1r227, Vmn1r228, Vmn1r229, Vmn1r230, Vmn1r231, Vmn1r232, Vmn1r233, Vmn1r234, Vmn1r235, Vmn1r236, Vmn1r237, Vmn1r238, Vmn1r24, Vmn1r25, Vmn1r257, Vmn1r26, Vmn1r27, Vmn1r28, Vmn1r29, Vmn1r3, Vmn1r30, Vmn1r31,
Vmn1r32, Vmn1r33, Vmn1r34, Vmn1r35, Vmn1r36, Vmn1r37, Vmn1r38, Vmn1r39, Vmn1r4, Vmn1r5, Vmn1r55, Vmn1r56, Vmn1r57, Vmn1r58, Vmn1r59, Vmn1r6, Vmn1r60, Vmn1r61, Vmn1r62, Vmn1r63, Vmn1r64, Vmn1r65, Vmn1r66, Vmn1r67, Vmn1r68,
Vmn1r69, Vmn1r7, Vmn1r70, Vmn1r71, Vmn1r72, Vmn1r73, Vmn1r74, Vmn1r75, Vmn1r76, Vmn1r77, Vmn1r78, Vmn1r79, Vmn1r8, Vmn1r80, Vmn1r81, Vmn1r82, Vmn1r83, Vmn1r84, Vmn1r85, Vmn1r86, Vmn1r87, Vmn1r88, Vmn1r89, Vmn1r9, Vmn1r90,
Vmn1r91, Vmn1r94, Zp3

Genes annotated directly: involved in, IBA (224):
Or3a10, Dusp8, Or1a1b, Cd300a, Ceacam15, Ndrg1, Cdc7, Gldn, Bex2, Mos, Cntnap5a, Fam3a, Or1a1, Cd300lg, Rhov, Card9, Magi1, Or1j21, Rhobtb1, Ceacam1, Cd84, Rhoj, Prkg1, Map3k19, Ptprz1,
Csnk1d, Oscar, Csnk1a1, Rhof, Vrk2, Nek6, Or7a42, Ceacam20, Ptpn7, Rhoq, Trem2, Fcmr, Cdk6, Lrrk1, Map3k10, Myoc, Pigr, Commd8, Cd300c2, Psg22, Or1e16, Fcamr, Treml1, Impa2, Grap2,
Ptprj, Cspg4b, Mylk3, Nrxn3, Rhoh, Cd69, Pp2d1, Rasd2, Sack1c, Grb2, Ptpru, Plppr1, Rasd1, Ptpre, Cntnap4, Ndrg3, Bex3, Cbl, Mob3a, Ilkap, Gab3, Fam3c, Vrk1, Dusp4, Ptprt,
Rnd3, Cd2, Ly9, Cd300e, Olfm3, Cntnap1, Ppm1g, Fam3b, Mob3b, Cd300c, Ceacam10, Prkab1, Clec12a, Igsf1, Cd244a, Ptprf, Rnd1, Tm2d2, Ripk3, Pnck, Dusp2, Rnd2, Stk11, Grap, Or7d11,
Phkg1, Plpp2, Ndrg4, Mob3c, Ptprc, Slamf1, Tcp11l1, Kremen2, Dusp15, Mvp, Card14, Tm2d3, Slamf7, Ndrg2, Commd4, Csnk1g3, Sack1h, Ptpra, Ppm1l, Ptpn9, Cntnap5b, Ptprr, Ptprh, Stam2, Csnk1e,
Angpt4, Agrn, Tom1, Sack1d, Rhob, Ppm1f, Ywhab, Map3k21, Card10, Bex1, Dusp1, Sla, Or1m1, Npr3, Csnk1g2, Mob2, Rhod, Ripk2, Ceacam3, Ywhae, Mylk4, Commd6, Ptpn5, Sack1f, Pilrb2,
Phkg2, Ptprs, Sack1e, Camk1g, Plpp3, Ywhag, Prkab2, Pilrb1, Kremen1, Tcp11x2, Rhobtb2, Magi3, Olfm2, Caskin2, Map3k9, Cntnap3, Ywhah, Dusp6, Slamf9, Ptprd, Rhoc, Cdc42, Or7e178, Rhou, Ceacam2,
Sack1b, Olfml2b, Slamf6, Or7a40, Csnk1g1, Dusp5, Sfn, Ppm1e, Trip6, Rac2, Dusp10, Plppr3, Or2at4, Lmbr1, Egflam, Clec1a, Olfml2a, Tcp11, Ceacam23, Cntnap5c, Tarm1, Olfm4, Ttbk1, Or1j1, Lama4,
Tnni3k, Ttbk2, Cdk2, Dusp7, Tspear, Ceacam5, Samd15, Cblb, Plppr2, Cntnap2, Plppr4, Camkv, Vrk3, Cspg4, Mylk2, Olfm1, Tcp11l2, Slamf8, Ptprg, Cblc, Plppr5, Ostf1, Camk1d, Olfml3

Genes annotated directly: involved in, ISS; IBA; IEA; ISO (4):
- Ywhaz (tyrosine 3-monooxygenase/tryptophan 5-monooxygenase activation protein, zeta polypeptide)
- Ptprm (protein tyrosine phosphatase receptor type M)
- Clec1b (C-type lectin domain family 1, member b)
- Pomc (pro-opiomelanocortin-alpha)

Genes annotated directly: involved in, IBA; ISO (5):
- Caskin1 (CASK interacting protein 1)
- Impa1 (inositol (myo)-1(or 4)-monophosphatase 1)
- Prkg2 (protein kinase, cGMP-dependent, type II)
- Ptprk (protein tyrosine phosphatase receptor type K)
- Tom1l2 (target of myb1-like 2 (chicken))

Genes annotated directly: involved in, IEA; ISO (27):
Acvr1b, Acvr2b, Acvrl1, Akt3, Angptl3, Cd274, Chrna2, Chrna4, Chrnb1, Chrnb4, Erbb2, Erbb3, Erbb4, Gal, Gja1, Gpnmb, Hif1a, Lrpap1, Oxsr1, Rasa1, Rtkn, Stk39, Tgfbr1, Tgfbrap1, Tmem102,
Tollip, Wnk1

Genes annotated directly: involved in, ISO (14):
P2rx4, Ang6, Ang2, Ror2, Nlrp1b, Ang5, Bmx, Ang, Cab39, Chrna3, Chrnb2, Ang4, Nlrp1a, Ang3

Genes annotated directly: involved in, IEA; IBA (12):
- Ccn1 (cellular communication network factor 1)
- Ccn2 (cellular communication network factor 2)
- Ccn3 (cellular communication network factor 3)
- Ccn4 (cellular communication network factor 4)
- Ccn5 (cellular communication network factor 5)
- Ccn6 (cellular communication network factor 6)
- Gkap1 (G kinase anchoring protein 1)
- Rassf2 (Ras association (RalGDS/AF-6) domain family member 2)
- Rassf3 (Ras association (RalGDS/AF-6) domain family member 3)
- Rassf4 (Ras association (RalGDS/AF-6) domain family member 4)
- Rassf5 (Ras association (RalGDS/AF-6) domain family member 5)
- Rassf6 (Ras association (RalGDS/AF-6) domain family member 6)

Genes annotated directly: involved in, IBA; IEA (110):
Or1e34, Or7g19, Or1j10, Or1ad8, Or1e17, Or1e32, Or1j18, Or7h8, Or1f12, Or1e1f, Or1j19, Or3a4, Or1e29, Or1p1c, Or3a1, Or7g30, Or1j20, Or1j13, Or5bs2, Or3a1c, Or3a1b, Or7g25, Or1j11, Or7e170, Or1e22,
Or1x2, Or7g35, Or7a36, Or1l4, Or8s2, Or1e21, Or1e25, Or7e168, Or1n1, Or7g22, Or1o4, Or7g32, Or1x6, Or1e1, Or7e166, Or7g21, Or1n1b, Or7a35, Or1q1, Or7g20, Or1l4b, Or7e169, Or1j14, Or1ad1, Or8b12i,
Or1af1, Or7e177, Or1j15, Or3a1d, Or1j17, Or7a37, Or1e23, Or1o2, Or1j16, Or7a39, Or1j12, Or1e19, Or7g28, Or1o1, Or7a38, Or7g31, Or7e175, Or1j4, Gab2, Or1e30, Or1o11, Or12k7, Or7g27, Or7g33, Or7d9,
Or1ak2, Or7d10, Or1n2, Or7g18, Or7e174, Or7c70, Or1p1, Or1ab2, Or8s8, Or1e35, Tab1, Or7g29, Or1l8, Or2at1, Or7e173, Or1i2, Or7g23, Or7e176, Or7g34, Or1e33, Or7e165, Or1b1, Or8s16, Or1ad6, Or7g16,
Or7g12, Or7g26, Or7g17, Or1f19, Or1o3, Or1aa2, Or1e31, Or7c19, Or7a41, Or1e26

Identifier: GO:0007165
Parent terms: is a cellular process; is a regulation of cellular process; part of cell communication; part of signaling; part of cellular response to stimulus
Child terms with annotated genes: immune response-regulating signaling pathway (417); cell surface receptor signaling pathway (2030); G protein-coupled receptor signaling pathway (2251); serotonin receptor signaling pathway (13); phototransduction (35); hormone-mediated signaling pathway (137); carbohydrate mediated signaling (7); red or far-red light signaling pathway (1); signal transduction involved in regulation of gene expression (36); neuronal signal transduction (4); intracellular signal transduction (1764); signal transduction in absence of ligand (38); bile acid signaling pathway (20); lipoprotein particle mediated signaling (5); sphingolipid mediated signaling pathway (18); apoptotic signaling pathway (297); necroptotic signaling pathway (9); postsynaptic signal transduction (76); presynaptic signal transduction (2); granzyme-mediated programmed cell death signaling pathway (11); ligand-gated ion channel signaling pathway (37)
